Gene list: PMC9000960-elife-75668-fig11-data1.xlsx-TE Up-External Gene Name
Species: Homo sapiens
Database: Enrichr library Rummagene signatures
Study: PMC9000960
Set type: gene sets mined from supplementary tables of open-access papers
Resource: https://rummagene.com/

Labelled up (14):
- ACP1 (acid phosphatase 1)
- CDKN1A (cyclin dependent kinase inhibitor 1A)
- EID1 (EP300 interacting inhibitor of differentiation 1)
- IGFBP5 (insulin like growth factor binding protein 5)
- MPDU1 (mannose-P-dolichol utilization defect 1)
- NDUFA13 (NADH:ubiquinone oxidoreductase subunit A13)
- POLR2F (RNA polymerase II, I and III subunit F)
- PRKAA2 (protein kinase AMP-activated catalytic subunit alpha 2)
- PRR36 (proline rich 36)
- STARD4 (StAR related lipid transfer domain containing 4)
- TAPBP (TAP binding protein)
- TMEM72 (transmembrane protein 72)
- TSPAN13 (tetraspanin 13)
- UBE2L6 (ubiquitin conjugating enzyme E2 L6)
